Set: TG(15:0/22:2(13Z,16Z)/20:5(5Z,8Z,11Z,14Z,17Z))
Species: Homo sapiens
Database: Harmonizome dataset HMDB Metabolites of Enzymes
Link: http://www.hmdb.ca/metabolites/HMDB43565
Set type: metabolite
Association: protein-metabolite associations by manual literature curation
Measurement: association by literature curation

Genes (34):
- APOC3 (apolipoprotein C3)
- APOE (apolipoprotein E)
- PNLIPRP1 (pancreatic lipase related protein 1)
- MOGAT2 (monoacylglycerol O-acyltransferase 2)
- P4HB (prolyl 4-hydroxylase subunit beta)
- CETP (cholesteryl ester transfer protein)
- PNPLA3 (patatin like domain 3, 1-acylglycerol-3-phosphate O-acyltransferase)
- CEL (carboxyl ester lipase)
- PLB1 (phospholipase B1)
- SLC27A1 (solute carrier family 27 member 1)
- PNLIPRP2 (pancreatic lipase related protein 2 (gene/pseudogene))
- LIPG (lipase G, endothelial type)
- LPL (lipoprotein lipase)
- MTTP (microsomal triglyceride transfer protein)
- CPT1B (carnitine palmitoyltransferase 1B)
- CPT2 (carnitine palmitoyltransferase 2)
- PNLIP (pancreatic lipase)
- APOA1 (apolipoprotein A1)
- LIPC (lipase C, hepatic type)
- MOGAT1 (monoacylglycerol O-acyltransferase 1)
- DGAT1 (diacylglycerol O-acyltransferase 1)
- DGAT2 (diacylglycerol O-acyltransferase 2)
- MGLL (monoglyceride lipase)
- CPT1A (carnitine palmitoyltransferase 1A)
- APOA5 (apolipoprotein A5)
- APOB (apolipoprotein B)
- LIPA (lipase A, lysosomal acid type)
- PNPLA4 (patatin like domain 4, phospholipase and triacylglycerol lipase)
- LIPF (lipase F, gastric type)
- CES1 (carboxylesterase 1)
- MOGAT3 (monoacylglycerol O-acyltransferase 3)
- APOA4 (apolipoprotein A4)
- CD36 (CD36 molecule (CD36 blood group))
- LIPE (lipase E, hormone sensitive type)
